Organism: Drosophila melanogaster
Source: Gene Ontology annotations
Aspect: cellular component
Evidence codes: IBA biological aspect of ancestor; IDA direct assay; IEA electronic annotation; IPI physical interaction; NAS non-traceable author statement

Genes annotated directly (3):
- Naa15-16 (N(alpha)-acetyltransferase 15/16): part of, IPI with san PMID:14653991; IPI with vnc PMID:14653991; IDA PMID:26861501; NAS PMID:26861501; 2 more
- san (separation anxiety): part of, IPI with Naa15-16 PMID:14653991; IPI with vnc PMID:14653991; IDA PMID:26861501; IBA
- vnc (variable nurse cells): part of, IPI with san PMID:14653991; IPI with Naa15-16 PMID:14653991; IDA PMID:26861501; NAS PMID:26861501; 2 more

GO term: NatA complex
A conserved complex that catalyzes the transfer of an acetyl group to an N-terminal Ser, Ala, Gly, or Thr residue of a protein acceptor molecule. In Saccharomyces the complex includes Nat1p and Ard1p, and may contain additional proteins.
Identifier: GO:0031415
Synonyms: N-terminal acetyltransferase A complex
Parent terms: is a N-terminal protein acetyltransferase complex
